Organism: Homo sapiens
Source: Probes & Drugs

Targets (4):
- CREBBP (CREB binding lysine acetyltransferase): biochemical pActivity 5.6
- EP300 (EP300 lysine acetyltransferase): biochemical pActivity 5.27; cellular pActivity 5.14
- KAT2A (lysine acetyltransferase 2A): biochemical pActivity 5.08; cellular pActivity 5.08
- KAT2B (lysine acetyltransferase 2B): biochemical pActivity 5.4; cellular pActivity 5.01

Compound: PU139
